Signaling events mediated by TCPTP
Homo sapiens, Harmonizome dataset PID Pathways

Link: http://public.ndexbio.org/#/network/cd5ca44d-6195-11e5-8ac5-06603eb7f303
Set type: pathway
Association: protein-pathway associations from curated pathways
Measurement: association by literature curation

Genes (40):
KPNB1, STAT5A, INS, HGF, ATR, SRC, PIAS1, PTPN1, ITGB1, KDR, PDGFRB, JAK1, EIF2AK2, STAT1, EGF, RAB4A, PIK3R2, CREBBP, KPNA2, VEGFA, PIK3R1, CSF1, STAT5B, CSF1R, JAK3,
GAB1, STAT6, ITGA1, LMAN1, PIK3CD, PIK3R3, INSR, SOS1, MET, GRB2, STAT3, PIK3CA, PIK3CB, EGFR, PDGFB
